Set: negative regulation of transcription, DNA-templated (GO:0045892)
Species: Saccharomyces cerevisiae
Database: YeastEnrichr library GO Biological Process 2018
Set type: genes annotated to a Gene Ontology biological process

Genes (66):
- KNS1 (serine/threonine protein kinase KNS1)
- CDC28 (cyclin-dependent serine/threonine-protein kinase CDC28)
- ARG82 (inositol polyphosphate multikinase)
- MED8 (RNA polymerase II mediator complex subunit MED8)
- GLN3 (nitrogen-responsive transcriptional regulator GLN3)
- CSE2 (Cse2p)
- EAF3 (Eaf3p)
- DEP1 (Rpd3L histone deacetylase complex subunit DEP1)
- HDA2 (Hda2p)
- GCR2 (Gcr2p)
- RIM101 (alkaline-responsive transcriptional regulator RIM101)
- SET2 (histone methyltransferase SET2)
- FUN30 (DNA-dependent ATPase FUN30)
- RGR1 (Rgr1p)
- SAS3 (histone acetyltransferase)
- ACE2 (DNA-binding transcription factor ACE2)
- HMT1 (protein-arginine omega-N methyltransferase HMT1)
- RFX1 (Rfx1p)
- NRM1 (Nrm1p)
- RAP1 (DNA-binding transcription factor RAP1)
- UME1 (Ume1p)
- MET31 (Met31p)
- PHO85 (cyclin-dependent serine/threonine-protein kinase PHO85)
- RTT106 (Rtt106p)
- JHD2 (histone demethylase)
- DAL80 (Dal80p)
- SDS3 (Sds3p)
- XBP1 (Xbp1p)
- SSN8 (cyclin-dependent protein serine/threonine kinase regulator SSN8)
- MED7 (mediator complex subunit MED7)
- UME6 (DNA-binding transcriptional regulator UME6)
- SAP30 (Sap30p)
- PHO80 (Pho80p)
- SSN3 (cyclin-dependent serine/threonine protein kinase SSN3)
- SAS2 (histone acetyltransferase)
- HDA3 (Hda3p)
- YAP6 (Yap6p)
- CYC8 (transcription regulator CYC8)
- GAL11 (Gal11p)
- YHP1 (Yhp1p)
- RXT3 (Rxt3p)
- HIR3 (Hir3p)
- SET1 (histone methyltransferase SET1)
- SSN2 (Ssn2p)
- MKS1 (Mks1p)
- RGT1 (Rgt1p)
- RXT2 (Rxt2p)
- MED1 (Med1p)
- YAP5 (Yap5p)
- RPD3 (histone deacetylase RPD3)
- YAP7 (Yap7p)
- HDA1 (histone deacetylase HDA1)
- LAP3 (bleomycin hydrolase)
- HIR2 (Hir2p)
- ADF1 (Adf1p)
- MET32 (Met32p)
- CBF1 (Cbf1p)
- MED2 (Med2p)
- RME1 (Rme1p)
- TUP1 (chromatin-silencing transcriptional regulator TUP1)
- SKO1 (Sko1p)
- GAL80 (transcription regulator GAL80)
- BYE1 (Bye1p)
- HTA1 (histone H2A)
- OAF3 (Oaf3p)
- PAF1 (Paf1p)
